Organism: Mus musculus
Source: RegNetwork

Targets (3):
Hdac1 Sin3a Yy1

Regulator: Gon4l (gon-4 like)
